# autosomal dominant polycystic kidney disease

Organism: Homo sapiens
Source: GenCC gene-disease validity submissions

Genes (9):
- ALG5 (ALG5 dolichyl-phosphate beta-glucosyltransferase): definitive (autosomal dominant, ClinGen) PMID:35896117 PMID:39081747; supportive (autosomal dominant, Orphanet) PMID:35896117
- ALG8 (ALG8 alpha-1,3-glucosyltransferase): definitive (autosomal dominant, ClinGen) PMID:28862642 PMID:32457805
- ALG9 (ALG9 alpha-1,2-mannosyltransferase): moderate (autosomal dominant, Genomics England PanelApp); supportive (autosomal dominant, Orphanet) PMID:31395617
- DNAJB11 (DnaJ heat shock protein family (Hsp40) member B11): definitive (autosomal dominant, ClinGen) PMID:29706351 PMID:32631624; supportive (autosomal dominant, Orphanet) PMID:29706351
- GANAB (glucosidase II alpha subunit): supportive (autosomal dominant, Orphanet) PMID:27259053
- IFT140 (intraflagellar transport 140): definitive (autosomal dominant, Ambry Genetics); definitive (autosomal dominant, ClinGen) PMID:22282595 PMID:34890546; definitive (autosomal dominant, Natera); supportive (autosomal dominant, Orphanet) PMID:34890546
- NEK8 (NIMA related kinase 8): strong (autosomal dominant, ClinGen) PMID:18235101 PMID:23418306; supportive (autosomal dominant, Orphanet) PMID:37598857
- PKD1 (polycystin 1, transient receptor potential channel interacting): definitive (autosomal dominant, ClinGen) PMID:8004675 PMID:8792818; supportive (autosomal dominant, Orphanet) PMID:20301424; strong (autosomal dominant, PanelApp Australia) PMID:3178424 PMID:8554072
- PKD2 (polycystin 2, transient receptor potential cation channel): definitive (autosomal dominant, ClinGen) PMID:8650545 PMID:9192675; supportive (autosomal dominant, Orphanet) PMID:20301424

Shown not to apply (1):
- PKHD1 (PKHD1 ciliary IPT domain containing fibrocystin/polyductin): no known disease relationship (autosomal dominant, ClinGen) PMID:11898128 PMID:11919560

Identifier: MONDO:0004691
